# ABalaaaparl

Organism: Caenorhabditis elegans
Source: WormBase anatomy annotations

embryonic cell

Genes expressed here (3):
- egl-18 (Putative transcription factor egl-18): WBPaper00004833
- elt-6 (Transcription factor elt-6): WBPaper00004833
- hcp-3 (Histone H3-like centromeric protein hcp-3): uncertain, WBPaper00005281

Identifier: WBbt:0006033
Parent terms: is a apoptotic cell; is a embryonic cell
